Beta-D-Fructose 6-phosphate
Homo sapiens, Harmonizome dataset HMDB Metabolites of Enzymes

Link: http://www.hmdb.ca/metabolites/HMDB03971
Set type: metabolite
Association: protein-metabolite associations by manual literature curation
Measurement: association by literature curation

Genes (21):
- FBP1 (fructose-bisphosphatase 1)
- FBP2 (fructose-bisphosphatase 2)
- GCK (glucokinase)
- GPI (glucose-6-phosphate isomerase)
- HK1 (hexokinase 1)
- HK2 (hexokinase 2)
- HK3 (hexokinase 3)
- HKDC1 (hexokinase domain containing 1)
- MPI (mannose phosphate isomerase)
- PFKFB1 (6-phosphofructo-2-kinase/fructose-2,6-biphosphatase 1)
- PFKFB2 (6-phosphofructo-2-kinase/fructose-2,6-biphosphatase 2)
- PFKFB3 (6-phosphofructo-2-kinase/fructose-2,6-biphosphatase 3)
- PFKFB4 (6-phosphofructo-2-kinase/fructose-2,6-biphosphatase 4)
- PFKL (phosphofructokinase, liver type)
- PFKM (phosphofructokinase, muscle)
- PFKP (phosphofructokinase, platelet)
- TALDO1 (transaldolase 1)
- TIGAR (TP53 induced glycolysis regulatory phosphatase)
- TKT (transketolase)
- TKTL1 (transketolase like 1)
- TKTL2 (transketolase like 2)
